GO term: response to steroid hormone
Species: Bos taurus
Database: Gene Ontology annotations
Description: Any process that results in a change in state or activity of a cell or an organism (in terms of movement, secretion, enzyme production, gene expression, etc.) as a result of a steroid hormone stimulus.
Identifier: GO:0048545
Synonyms: response to steroid hormone stimulus
Parent terms: is a response to hormone; is a response to lipid
Child terms with annotated genes: response to corticosteroid (26); response to progesterone (12); cellular response to steroid hormone stimulus (59)
Aspect: biological process
Evidence codes: IBA biological aspect of ancestor; IEA electronic annotation

Genes annotated directly (4):
- JUNB (JunB proto-oncogene, AP-1 transcription factor subunit): involved in, IBA
- JUND (JunD proto-oncogene, AP-1 transcription factor subunit): involved in, IBA
- JUN (Jun proto-oncogene, AP-1 transcription factor subunit): involved in, IBA
- ABCA2 (ATP binding cassette subfamily A member 2): involved in, IEA

Further genes annotated to more specific terms (73):
- NR5A1 (nuclear receptor subfamily 5 group A member 1)
- RXRB (retinoid X receptor beta)
- AQP1 (aquaporin 1)
- HNF4G (hepatocyte nuclear factor 4 gamma)
- ABHD2 (abhydrolase domain containing 2, acylglycerol lipase)
- KLF9 (KLF transcription factor 9)
- DDX17 (DEAD-box helicase 17)
- SSTR5 (somatostatin receptor 5)
- ZFP36L2 (ZFP36 ring finger protein like 2)
- A0AAA9TJD5
- SSTR2 (somatostatin receptor 2)
- TRIP4 (thyroid hormone receptor interactor 4)
- RXRA (retinoid X receptor alpha)
- NR1H3 (nuclear receptor subfamily 1 group H member 3)
- YAP1 (Yes1 associated transcriptional regulator)
- C16H1orf116 (chromosome 16 C1orf116 homolog)
- NEDD4 (NEDD4 E3 ubiquitin protein ligase)
- TGFB1 (transforming growth factor beta 1)
- A0AAF6YHR7
- PGR (progesterone receptor)
- MED1 (mediator complex subunit 1)
- ESRRA (estrogen related receptor alpha)
- NEUROD1 (neuronal differentiation 1)
- TMF1 (TATA element modulatory factor 1)
- TGFB2 (transforming growth factor beta 2)
- PDE3A (phosphodiesterase 3A)
- ESR2 (estrogen receptor 2)
- PCK1 (phosphoenolpyruvate carboxykinase 1)
- LALBA (lactalbumin alpha)
- NCOA1 (nuclear receptor coactivator 1)
- VPS54 (VPS54 subunit of GARP complex)
- MGARP (mitochondria localized glutamic acid rich protein)
- DNAJA1 (DnaJ heat shock protein family (Hsp40) member A1)
- DAXX (death domain associated protein)
- UBE3A (ubiquitin protein ligase E3A)
- ESRRB (estrogen related receptor beta)
- NR3C1 (nuclear receptor subfamily 3 group C member 1)
- ZFP36 (ZFP36 ring finger protein)
- CSN1S2 (casein alpha-S2)
- GPER1 (G protein-coupled estrogen receptor 1)
- RBFOX2 (RNA binding fox-1 homolog 2)
- GOT1 (glutamic-oxaloacetic transaminase 1)
- PARK7 (Parkinsonism associated deglycase)
- RWDD1 (RWD domain containing 1)
- CSN3 (casein kappa)
- POU4F2 (POU class 4 homeobox 2)
- PCK2 (phosphoenolpyruvate carboxykinase 2, mitochondrial)
- URI1 (URI1 prefoldin like chaperone)
- TMSB4 (thymosin beta-4-like)
- CASP9 (caspase 9)
- GSK3B (glycogen synthase kinase 3 beta)
- CSN2 (casein beta)
- CSN1S1 (casein alpha s1)
- WBP2 (WW domain binding protein 2)
- NKX3-1 (NK3 homeobox 1)
- RXRG (retinoid X receptor gamma)
- WNK4 (WNK lysine deficient protein kinase 4)
- TFPI (tissue factor pathway inhibitor)
- AR (androgen receptor)
- ESR1 (estrogen receptor 1)
- CCDC62 (coiled-coil domain containing 62)
- OR51E2 (olfactory receptor family 51 subfamily E member 2)
- UBE2L3 (ubiquitin conjugating enzyme E2 L3)
- SRC (SRC proto-oncogene, non-receptor tyrosine kinase)
- ANXA1 (annexin A1)
- IL6 (interleukin 6)
- YWHAH (tyrosine 3-monooxygenase/tryptophan 5-monooxygenase activation protein eta)
- ATP1A2 (ATPase Na+/K+ transporting subunit alpha 2)
- ZDHHC7 (zinc finger DHHC-type palmitoyltransferase 7)
- IL10 (interleukin 10)
- ESRRG (estrogen related receptor gamma)
- KDM4C (lysine demethylase 4C)
- DDX5 (DEAD-box helicase 5)
